# ZFP62 (ZFP62 zinc finger protein)

Organism: Homo sapiens
Source: ChEA3 tissue library, liver
Content: genes co-expressed with the factor in samples of this tissue

Co-expressed genes (300):
SP1, CCDC14, KDM3B, CPSF6, ZNF623, ZNF146, ZKSCAN8, DDX17, OGA, MACROH2A1, OGT, NSD1, TPR, DHX15, DCAF16, DIDO1, GTF2I, MATR3, RALGAPB, ZNF84, HNRNPA1, XPO1, ZNF207, WAC, ZNF83,
FUBP1, KDM5B, DHX9, NSD3, CPAP, TCERG1, DMTF1, DDX42, TP53BP1, ZSCAN29, ZNF33B, CAPRIN1, LARS1, TRIM52, SMARCAD1, ZBTB26, MTX3, VEZF1, PRR14L, GAB1, NSD2, MED13L, EIF4B, WASH5P, U2SURP,
PDS5A, NUP133, ZNF551, CTBP2, BTRC, SCAF8, FGD6, CDC23, LDB1, KHDC4, SUGP2, ZNF776, GPSM2, ZSCAN12, PRP4K, TOPBP1, MSH6, ARID2, ZNF107, KIAA0753, ZSCAN9, KNTC1, CBX5, SRSF1, SEPTIN8,
VIRMA, BAZ1B, CLTC, MAP3K1, PAXIP1, MSL1, MED28, BAZ2A, POGZ, PHF6, POGK, MSH2, PPP1CC, ALMS1, CEP295, ZMYM4, INTS2, CNOT1, TCF12, TTC14, SF3B1, LENG8, EIF3E, CEP192, LIG3,
ZNF607, CEP97, AC112229.1, TASOR, ZNF142, RAVER2, HEATR1, ABCC5, RPS4X, TTF2, CKAP5, TET3, BCL9, ZNF473, MTNAP1, SLF2, FAM111A, ZNF737, ZNF594, NEMP1, ANAPC1, CHD3, MED23, ZNF37BP, ZNF528,
ILF2, RPL7, OSBPL3, GMPS, FNBP1L, FAR1, ZNF664, VN1R81P, PPIP5K1, TCF20, PPHLN1, INTS8, SP3, ZMYND8, XRCC5, DYRK1A, INTS3, STRBP, MCM8, NR2C2, ZNF561, HDAC7, CAND1, MYB, ANKRD27,
UBR5, RASA1, NUP153, RPRD2, FOXJ3, STIL, WDHD1, XPO4, RFX7, DDX6, ZNF304, EPG5, RBM12B, PPIP5K2, TUT4, USP24, ZNF609, RFWD3, PLK4, AP2B1, FXR1, ANKIB1, QSER1, ZNF532, MRTFB,
HP1BP3, CNOT6, RPL7AP10, KANSL1, MGA, PTAR1, SPEF2, CCP110, LNPEP, ZGRF1, SENP6, TNKS, RANBP2, UBAP2L, CHD8, ZNF730, NCBP1, NUP43, RP11-488L18.4, RAD54B, ZNF431, SMC2, CHD4, NPM1, TRIM33,
PIGG, LHX4, RPL6, GSTCD, ARHGAP19, ZNF12, G3BP1, POLQ, EP300, ZNF655, EPRS1, MRE11, ZFC3H1, MTR, SF3B3, ADAR, WDR35, TSC1, POLH, CENPF, APC, AQR, PAK1, IFT80, FIGNL1,
NIPBL, SLK, UBA2, HEATR6, HERC2P9, BPTF, TOP2B, SIN3A, TRIP12, DNA2, ZNF117, FRYL, GTF3C3, MTREX, RABGAP1, SLC39A10, ANKRD17, RPLP0, KIF11, BRD8, SMC3, UBN2, GSK3B, BRWD3, NUP50,
NCOA6, PKP4, THOC2, HNRNPDL, ATP7A, PTBP3, NASP, EEF1G, MTCL1, RIF1, FANCI, ZNF138, RBBP4, ICE1, RBM26, GIGYF2, DDR1, S100PBP, CEP95, GABBR1, HNRNPR, ZFR, ZNF701, SMARCA5, ZNF740,
LRRC37A4P, HIF1AN, ZNF621, BLM, ANP32A, RPL10A, ZNF530, EIF3A, TMC4, PUM2, SENP1, MYSM1, HPS4, USP48, BRIP1, FKTN, ZNF510, BICRAL, ZSCAN26, MTBP, ZNF234, SPG11, RPS6, ZKSCAN5, WDR76
